Organism: Homo sapiens
Source: Gene Ontology annotations
Aspect: biological process
Evidence codes: ISS sequence or structural similarity

Genes annotated directly (1):
- NPR3 (natriuretic peptide receptor 3): involved in, ISS

GO term: osteoclast proliferation
The multiplication or reproduction of osteoclasts, resulting in the expansion of an osteoclast cell population. An osteoclast is a specialized phagocytic cell associated with the absorption and removal of the mineralized matrix of bone tissue, which typically differentiates from monocytes.
Identifier: GO:0002158
Parent terms: is a leukocyte proliferation
